Set: PMC7538860-Table 4.XLS-Supplementary Table4 1-Supplementary Table4 1 Up-regulated DEGs In ConeRGC Branch
Species: Homo sapiens
Database: Enrichr library Rummagene signatures
Study: PMC7538860
Set type: gene sets mined from supplementary tables of open-access papers
Resource: https://rummagene.com/

Labelled up (125):
ABI3BP, ABLIM1, ACTB, ADD3, ADGRB3, AFF3, ALDH1A2, ANGPT1, ANTXR1, ARHGAP42, ARHGAP6, BICC1, BMP5, CADM2, CDC42BPA, CDH11, CDH18, CHRM3, CNTN1, COL1A1, COL1A2, COL25A1, COL3A1, COL4A1, COL4A2,
COL6A1, COL6A2, CPED1, CXCL12, DACH1, DLC1, DMD, DOK6, EBF1, EEF1A1, EEF1A1P5, EGR1, EPB41L2, EPHA3, ERBIN, EXOC2, EXT1, EYA1, FBLN1, FBN2, FBXL7, FGF13, FHL1, FOXP2, FRMD4A,
FSTL1, GMDS, GPC6, GRIK1, GRM7, IGFBP5, IGFBP7, IL1RAPL1, KAZN, LAMA4, LDB2, LIFR, LPP, MID1, MRC2, MYH11, NALF1, NFIA, NID1, NLGN1, NR2F1, NRP1, PARD3, PBX1, PCDH7,
PCDH9, PDE3A, PDE4D, PDZRN4, PID1, PIEZO2, PLPP1, PPP1R12A, PPP1R12B, RARB, RBFOX2, RBPMS, RCAN2, RFTN1, RORB, RUNX1T1, SBF2, SEMA5A, SERPINH1, SETBP1, SGCZ, SH3D19, SLC26A7, SNED1, SPARC,
ST6GALNAC5, STK39, SVIL, SYNPO2, TCF4, THSD4, TIAM1, TLN2, TMSB4X, TNIK, TPM1, TPM2, TPST1, TRIO, TRMT11, TSHZ2, TTC28, UNC5C, VCAN, WSB1, WWOX, ZDHHC14, ZEB2, ZFHX3, ZFP36L1
